Organism: Sus scrofa
Source: Gene Ontology annotations
Aspect: molecular function
Evidence codes: IEA electronic annotation

Genes annotated directly (2):
- TRIB2 (tribbles pseudokinase 2): enables, IEA
- TRIB1 (tribbles pseudokinase 1): enables, IEA

Further genes annotated to more specific terms (18):
- BTRC (beta-transducin repeat containing E3 ubiquitin protein ligase)
- RBCK1 (RANBP2-type and C3HC4-type zinc finger containing 1)
- FBXW7 (F-box and WD repeat domain containing 7)
- CDC20 (cell division cycle 20)
- FZR1 (fizzy and cell division cycle 20 related 1)
- RPL37 (ribosomal protein L37)
- FBXO5 (F-box protein 5)
- CD83 (CD83 molecule)
- HTRA2 (HtrA serine peptidase 2)
- LIMK1 (LIM domain kinase 1)
- GLMN (glomulin, FKBP associated protein)
- CDC20B (cell division cycle 20B)
- ENTREP1 (endosomal transmembrane epsin interactor 1)
- PEX12 (peroxisomal biogenesis factor 12)
- RPS20 (ribosomal protein S20)
- SKP1 (S-phase kinase associated protein 1)
- RGS22 (regulator of G protein signaling 22)
- RPL23 (ribosomal protein L23)

GO term: ubiquitin-protein transferase regulator activity
Binds to and modulates the activity of a ubiquitin-protein transferase, an enzyme that catalyzes the covalent attachment of ubiquitin to lysine in a substrate protein.
Identifier: GO:0055106
Parent terms: is a enzyme regulator activity
Child terms with annotated genes: ubiquitin-protein transferase inhibitor activity (9); ubiquitin-protein transferase activator activity (9)
